# GOBP_MYELIN_ASSEMBLY

Organism: Mus musculus
Source: MSigDB 2026.2.Mm, GO biological process

myelin assembly

Members (27):
Epb41l3, Fig4, Pikfyve, Cntn1, Mtmr2, Cntnap1, Pllp, Ugt8a, Ncmap, Mag, Gpc1, Dicer1, Tenm4, Ercc2, Abca2, Itgb4, Prx, Pmp22, Nfasc, Gnpat, Tppp, Tlr2, Mios, Pals1, Cd9,
Mbp, Ckap5

Exact source: GO:0032288
